GO term: cell wall mannoprotein biosynthetic process
Species: Candida parapsilosis CDC317
Database: Gene Ontology annotations
Description: The chemical reactions and pathways resulting in the formation of cell wall mannoproteins, any cell wall protein that contains covalently bound mannose residues.
Identifier: GO:0000032
Synonyms: cell wall mannoprotein anabolism; cell wall mannoprotein biosynthesis; cell wall mannoprotein formation; cell wall mannoprotein synthesis
Parent terms: is a cell wall glycoprotein biosynthetic process
Aspect: biological process
Evidence codes: IEA electronic annotation; IMP mutant phenotype

Genes annotated directly (3):
- OCH1 (Och1p): acts upstream of or within, IMP PMID:27014229; IEA
- PMT4 (dolichyl-phosphate-mannose-protein mannosyltransferase): acts upstream of or within, IEA
- PMT1 (dolichyl-phosphate-mannose-protein mannosyltransferase): acts upstream of or within, IEA
